Gene set: MP:0002334 abnormal airway responsiveness
Species: Mus musculus
Database: Enrichr library MGI Mammalian Phenotype 2017
Set type: genes associated with a phenotype

Genes (9):
Myd88, Tlr2, Ptger2, Fas, Cxcr2, Tlr4, Tnfrsf1a, Stat6, Tslp
